microRNA set: mature B cell differentiation involved in immune response (GO:0002313)
Species: Mus musculus
Database: miEAA, GO Annotations indirect mature

microRNAs (2):
- mmu-miR-1192
- mmu-miR-495-3p
